cytoskeleton-dependent cytokinesis
Saccharomyces cerevisiae S288C, Gene Ontology annotations

A cytokinesis that involves the function of a set of proteins that are part of the microfilament or microtubule cytoskeleton.

Identifier: GO:0061640
Parent terms: is a cytokinesis
Child terms with annotated genes: mitotic cytokinesis (84); assembly of actomyosin apparatus involved in cytokinesis (14); contractile ring contraction (6); actomyosin contractile ring organization (18)
Aspect: biological process
Evidence codes: IBA biological aspect of ancestor

Genes annotated directly: involved in, IBA (7):
- CDC10 (septin CDC10)
- SPR28 (septin SPR28)
- CDC11 (septin CDC11)
- CDC12 (septin CDC12)
- CDC3 (septin CDC3)
- SHS1 (septin SHS1)
- SPR3 (septin SPR3)

Further genes annotated to more specific terms (78):
- TPM2 (tropomyosin TPM2)
- BUD2 (GTPase-activating protein BUD2)
- GLC7 (type 1 serine/threonine-protein phosphatase catalytic subunit GLC7)
- PFY1 (profilin)
- CHS5 (Chs5p)
- INN1 (Inn1p)
- PEA2 (Pea2p)
- VPS4 (AAA family ATPase VPS4)
- MLC1 (Mlc1p)
- YCK2 (serine/threonine protein kinase YCK2)
- BNI1 (formin BNI1)
- ACT1 (actin)
- BUD19 (Dubious open reading frame; unlikely to encode a functional protein, based on available experimental and comparative sequence data; not conserved in closely related Saccharomyces species; 88% of ORF overlaps the verified gene RPL39; diploid mutant displays a weak budding pattern phenotype in a systematic assay)
- MYO1 (myosin 1)
- HOF1 (formin-binding protein HOF1)
- BSP1 (Bsp1p)
- BEM1 (phosphatidylinositol-3-phosphate-binding protein BEM1)
- PKC1 (protein kinase C)
- NIS1 (Nis1p)
- RAX2 (Rax2p)
- AXL1 (Axl1p)
- DMA2 (ubiquitin-conjugating protein DMA2)
- RTS1 (protein phosphatase 2A regulatory subunit RTS1)
- MYO5 (myosin 5)
- CHS2 (chitin synthase CHS2)
- RHO1 (Rho family GTPase RHO1)
- ARF3 (Arf family GTPase ARF3)
- BUD25 (Bud25p)
- NBA1 (Nba1p)
- RAX1 (Rax1p)
- MYO3 (myosin 3)
- BUD6 (formin-mediated actin nucleation enhancer)
- RSR1 (Ras family GTPase RSR1)
- IQG1 (Iqg1p)
- ELM1 (serine/threonine protein kinase ELM1)
- AIM44 (Aim44p)
- MLC2 (Mlc2p)
- YOR300W
- CDC24 (Rho family guanine nucleotide exchange factor CDC24)
- THP1 (Thp1p)
- TPM1 (tropomyosin TPM1)
- BUD3 (Bud3p)
- BUD8 (Bud8p)
- YCK1 (serine/threonine protein kinase YCK1)
- DMA1 (ubiquitin-conjugating protein DMA1)
- ERV14 (cornichon family protein)
- BUD14 (protein phosphatase regulator BUD14)
- HKR1 (Hkr1p)
- CDC15 (serine/threonine protein kinase CDC15)
- CYK3 (Cyk3p)
- AXL2 (Axl2p)
- MOB1 (Mob1p)
- AFI1 (Afi1p)
- BUD9 (Bud9p)
- RGA1 (GTPase-activating protein RGA1)
- BIR1 (survivin)
- SPA2 (Spa2p)
- RVS167 (amphiphysin)
- DBF20 (serine/threonine-protein kinase DBF20)
- MSB2 (Msb2p)
- BUD31 (U2 snRNP complex subunit BUD31)
- STE20 (mitogen-activated protein kinase kinase kinase kinase STE20)
- PEF1 (Pef1p)
- CLA4 (serine/threonine protein kinase CLA4)
- BUD32 (serine/threonine protein kinase BUD32)
- BUD4 (Bud4p)
- VHS2 (Vhs2p)
- PAN1 (actin cytoskeleton-regulatory complex protein PAN1)
- BUD28 (Dubious open reading frame; unlikely to encode a functional protein, based on available experimental and comparative sequence data; not conserved in closely related Saccharomyces species; 98% of ORF overlaps the verified gene RPL22A; diploid mutant displays a weak budding pattern phenotype in a systematic assay)
- BNR1 (formin BNR1)
- SHO1 (osmosensor SHO1)
- VRP1 (Vrp1p)
- ATC1 (Atc1p)
- BUD26 (Dubious open reading frame; unlikely to encode a functional protein, based on available experimental and comparative sequence data; not conserved in closely related Saccharomyces species; 1% of ORF overlaps the verified gene SNU56; diploid mutant displays a weak budding pattern phenotype in a systematic assay)
- BUD7 (exomer complex subunit)
- BUD5 (Ras family guanine nucleotide exchange factor BUD5)
- SPH1 (Sph1p)
- ZIP1 (Zip1p)
